PMC11648501-evcna-2-3-202-SupplementaryMaterials.pdf-61-PATZ1_PATZ1
Homo sapiens, Harmonizome dataset Rummagene Transcription Factor Associations 2026

Study: PMC11648501
Set type: transcription factor
Association: gene-transcription factor associations from automated text-mining of biomedical literature
Measurement: association by text-mining

Genes (24):
- PAX3 (paired box 3)
- PAX7 (paired box 7)
- PBX2 (PBX homeobox 2)
- PCTP (phosphatidylcholine transfer protein)
- PDGFA (platelet derived growth factor subunit A)
- PDGFB (platelet derived growth factor subunit B)
- PDGFC (platelet derived growth factor C)
- PDGFRB (platelet derived growth factor receptor beta)
- PDS5B (PDS5 cohesin associated factor B)
- PEBP1 (phosphatidylethanolamine binding protein 1)
- PER1 (period circadian regulator 1)
- PHB1 (prohibitin 1)
- PHF8 (PHD finger protein 8)
- PIAS3 (protein inhibitor of activated STAT 3)
- PIGF (phosphatidylinositol glycan anchor biosynthesis class F)
- PIK3CB (phosphatidylinositol-4,5-bisphosphate 3-kinase catalytic subunit beta)
- PIK3CD (phosphatidylinositol-4,5-bisphosphate 3-kinase catalytic subunit delta)
- PIK3CG (phosphatidylinositol-4,5-bisphosphate 3-kinase catalytic subunit gamma)
- PIK3R2 (phosphoinositide-3-kinase regulatory subunit 2)
- PINK1 (PTEN induced kinase 1)
- PLAG1 (PLAG1 zinc finger)
- PLK2 (polo like kinase 2)
- PODXL (podocalyxin like)
- POU4F2 (POU class 4 homeobox 2)
